GO term: mitotic recombination
Species: Aspergillus nidulans FGSC A4
Database: Gene Ontology annotations
Description: The exchange, reciprocal or nonreciprocal, of genetic material between one DNA molecule and a homologous DNA region that occurs during mitotic cell cycles.
Identifier: GO:0006312
Parent terms: is a DNA recombination
Child terms with annotated genes: telomere maintenance via recombination (2); gene conversion at mating-type locus (1)
Aspect: biological process
Evidence codes: IBA biological aspect of ancestor; IEA electronic annotation; IMP mutant phenotype

Genes annotated directly (3):
- atrA (protein kinase MEC1): acts upstream of or within, IMP PMID:1102911; IMP PMID:5433766
- uvsH: acts upstream of or within, IMP PMID:17657356
- ANIA_01237 (recombinase RAD51): involved in, IBA; IEA | acts upstream of or within, IMP PMID:5433766

Genes annotated directly: involved in, IBA (7):
ANIA_04331, ANIA_08713, ANIA_09092, ANIA_10145, ANIA_10621, msh3, radC

Further genes annotated to more specific terms (1):
- ANIA_03619 (MRX complex DNA-binding subunit)
